# PMC4962446-13073 2016 333 MOESM1 ESM.docx-0-PIK3CA PIK3CA

Organism: Homo sapiens
Source: Enrichr library Rummagene kinases
Set type: gene sets mined from supplementary tables of open-access papers
Resource: https://rummagene.com/

Genes (28):
- RB1 (RB transcriptional corepressor 1)
- PRPF8 (pre-mRNA processing factor 8)
- RARA (retinoic acid receptor alpha)
- PNRC1 (proline rich nuclear receptor coactivator 1)
- PMS1 (PMS1 homolog 1, mismatch repair system component)
- PTPN11 (protein tyrosine phosphatase non-receptor type 11)
- PRPF40B (pre-mRNA processing factor 40B)
- PTK2 (protein tyrosine kinase 2)
- RAF1 (Raf-1 proto-oncogene, serine/threonine kinase)
- PIK3R1 (phosphoinositide-3-kinase regulatory subunit 1)
- PRKAR1A (protein kinase cAMP-dependent type I regulatory subunit alpha)
- PRKDC (protein kinase, DNA-activated, catalytic subunit)
- PIM1 (Pim-1 proto-oncogene, serine/threonine kinase)
- REL (REL proto-oncogene, NF-kB subunit)
- RBL2 (RB transcriptional corepressor like 2)
- PMS2 (PMS1 homolog 2, mismatch repair system component)
- PTEN (phosphatase and tensin homolog)
- RAD21 (RAD21 cohesin complex component)
- PSMD13 (proteasome 26S subunit, non-ATPase 13)
- PRKCI (protein kinase C iota)
- PRDM1 (PR/SET domain 1)
- PTPRD (protein tyrosine phosphatase receptor type D)
- QKI (QKI, KH domain containing RNA binding)
- PRKCZ (protein kinase C zeta)
- PTCH1 (patched 1)
- RECQL4 (RecQ like helicase 4)
- PRF1 (perforin 1)
- RET (ret proto-oncogene)

Study: PMC4962446
